Organism: Xenopus laevis
Source: Gene Ontology annotations
Aspect: cellular component
Evidence codes: ISS sequence or structural similarity

Genes annotated directly (1):
- eif4e1b.S: part of, ISS

GO term: eukaryotic translation initiation factor 4F complex
The eukaryotic translation initiation factor 4F complex is composed of eIF4E, eIF4A and eIF4G; it is involved in the recognition of the mRNA cap, ATP-dependent unwinding of the 5'-terminal secondary structure and recruitment of the mRNA to the ribosome.
Identifier: GO:0016281
Synonyms: cytoplasmic cap-binding complex; eIF-4F
Parent terms: is a RNA cap binding complex; part of cytoplasm
